Organism: Homo sapiens
Source: Harmonizome dataset Pathway Commons Protein-Protein Interactions
Set type: interacting protein
Association: protein-protein associations from low-throughput or high-throughput protein-protein interaction data
Measurement: association by data aggregation

Genes (31):
APP, CREBBP, CTBP1, CTNNB1, CUL2, ELK1, ELOB, EP300, HDAC1, HDAC2, HDAC5, HDAC7, JUP, KAT5, KDM6A, KDM6B, KLF6, MBD3, MYC, POU5F1, PPARG, PRKCD, RELA, SETD7, SMARCA4,
SOX2, SP1, TCF7L2, TP53, UBC, VHL

Gene list: KLF4
Kruppel-like factor 4 (gut).  (NCBI Entrez Gene Database, 9314)
Link: http://www.ncbi.nlm.nih.gov/gene/9314
